Organism: Candida albicans SC5314
Source: Gene Ontology annotations
Aspect: biological process
Evidence codes: IBA biological aspect of ancestor

Genes annotated directly (3):
- CAALFM_C602880WA (uncharacterized protein): involved in, IBA
- CAALFM_C603260WA (RNA-DNA hybrid ribonuclease): involved in, IBA
- RNH1 (Rnh1p): involved in, IBA

Further genes annotated to more specific terms (1):
- PIF1 (DNA helicase)

GO term: DNA replication, removal of RNA primer
Removal of the Okazaki RNA primer from the lagging strand of replicating DNA, by a combination of the actions of DNA polymerase, DNA helicase and an endonuclease.
Identifier: GO:0043137
Synonyms: Okazaki initiator RNA removal
Parent terms: is a RNA catabolic process; part of DNA replication
Child terms with annotated genes: removal of RNA primer involved in mitotic DNA replication (1)
